GO term: cellular response to sulfate starvation
Species: Escherichia coli K-12
Database: Gene Ontology annotations
Description: Any process that results in a change in state or activity of a cell (in terms of movement, secretion, enzyme production, gene expression, etc.) as a result of deprivation of sulfate.
Identifier: GO:0009970
Synonyms: cellular response to sulphate starvation
Parent terms: is a cellular response to starvation
Aspect: biological process
Evidence codes: IBA biological aspect of ancestor; IDA direct assay; IEP expression pattern

Genes annotated directly (3):
- ahpC (alkyl hydroperoxide reductase, AhpC component): acts upstream of or within, IDA PMID:8774726
- ssuE (NADPH-dependent FMN reductase): acts upstream of or within, IEP PMID:8774726
- tauA (taurine ABC transporter periplasmic binding protein): acts upstream of or within, IEP PMID:8808933 | involved in, IBA
